# L-790070

Organism: Homo sapiens
Source: Probes & Drugs

Targets (6):
- MAPK13 (mitogen-activated protein kinase 13): biochemical pActivity 9.14
- MAPK12 (mitogen-activated protein kinase 12): biochemical pActivity 9.14
- MAPK9 (mitogen-activated protein kinase 9): biochemical pActivity 5.93
- RAF1 (Raf-1 proto-oncogene, serine/threonine kinase): biochemical pActivity 6.09
- MAPK11 (mitogen-activated protein kinase 11): biochemical pActivity 9.14
- MAPK14 (mitogen-activated protein kinase 14): biochemical pActivity 9.14
